# ZNF573 (zinc finger protein 573)

Organism: Homo sapiens
Source: ChEA3 tissue library, brain
Content: genes co-expressed with the factor in samples of this tissue

Co-expressed genes (300):
RP11-622J9.1, PABPC1P7, KCTD9P3, PABPC1P8, SLC46A2, PABPC1P12, RP11-93K22.1, ACAP2, RP5-966M1.7, PTP4A2P2, TVP23BP1, CTD-2666L21.3, COQ6, RP3-399J4.1, GIMAP8, RNF103, ASAP2, OR4A46P, GPR85, CYP2A6, FAAHP1, OTUD1, WFDC11, ASB3, FCF1P1,
JAKMIP2, OR5M12P, RP5-827A12.2, SH2D6, ADAM20P3, DYNAP, TOGARAM2, CPN2, ARHGAP15, MTND2P21, RP11-749H20.3, HYAL4, AC073333.1, WDR19, AF111168.1, SPATA6L, ADGRD1, ADH4, RP11-490K7.4, MCOLN3, GPR18, PATL2, TMEM182, TTC21B, EYS,
PSMD7P1, RP11-74M13.4, PARP15, MUC21, AFG3L1P, KCNE4, ACER1, ZC3H11D, REXO1L1P, IQCF3, FCRL1, ARMH1, KIR3DX1, TAS2R1, GALR1, AC008565.1, HTN1, EPPIN, CYSLTR1, RP11-453N18.1, FMO5, C1orf56, FAM106A, WDPCP, PJA1,
ZNF518A, GADL1, ANKRD10, TRMT5, CTCFL, KDM5A, TCAF2, SLC22A25, C4orf36, RP11-386I23.1, SFT2D2, RP11-484L7.2, CHD9, RP11-9J18.1, ADNP, NCKAP1L, GTF2IP7, TOR1AIP2, AP002962.1, UGT1A1, SLFN12L, MLLT10, TMEM236, KDM5B, RDH16,
GSG1, SPG11, ZNF562, TMEM212, CRYBB2P1, KCNA7, POGZ, TSHZ3, ERCC6L, DMRTA2, NOS1, ACSM3, ZC2HC1A, RP1-76C18.1, AL023806.1, IYD, OCLN, SHISA9, RP11-307A17.2, APOF, NEUROG2, KCNJ5, MDM4, INSL6, IL12RB1,
APOC1P1, CARINH, OPRD1, DCLRE1C, OPHN1, ZBTB32, WTAP, FBXO48, LDHAL6CP, CKAP2L, ZNF665, CFAP69, PPP1R12A, ERVW-1, ARL5A, G6PC1, ZNF518B, MUC22, SCNN1G, ZNF471, HERC4, PDE6A, ANKRD36C, ATP6V0D2, AMD1P4,
RNF217, WHAMMP3, ESCO1, ORC4, GPR39, KLRD1, MORC4, TEX35, HSPD1P10, C1orf167, CCDC90B, TRMT112P3, ADGRE2, TBC1D32, RP11-153M7.3, SRSF6, RP11-252A24.2, TCF23, ABCC9, HMCN2, ZNF143, OR14L1, CLHC1, RP5-1021I20.4, SMG1P7,
FAM186A, GGT6, HMGN1P10, MEIOC, ASTN2, LGSN, CCDC30, C4BPB, PGBD2, CD40LG, HTRA4, EIF4E, DMBT1L1, ATP8B3, ANKRD36BP2, TNRC6B, ODF2L, XAF1, GABPB2, SHPRH, PTEN, NIBAN3, AC008072.1, CGAS, SLC26A8,
AC073052.1, CA5B, MYLK3, FRK, PRDM9, TPTEP1, ZNF773, SBNO1, GEMIN2P2, SLC14A2, MRPL42, THUMPD1, KCNE1, TLK1, LDLRAD1, SACK1F, ALPK1, BAG4, CTD-2554C21.2, SLC6A20, SUGT1, SPATA2P1, RP11-79D8.2, OR10J1, DELEC1,
ZNF292, LL22NC03-22A12.9, CIROZ, CABP4, CYCSP35, TRAV13-1, CYP4F8, TIGD1, CTB-161M19.2, MMP26, DUOX2, SLC38A9, MTHFD2P5, ZSCAN30, ARID2, AKR1B15, SAR1A, PLA2G7, ZFP14, CTNNA1P1, DIRC3, RP11-568K15.1, IDO2, TMEM33, KMT2E,
CRX, ETNK1, PKD1L2, USHBP1, KLHL28, GBP4, LRRTM4, KRT74, CCDC122, LCLAT1, OR7E105P, FAM171B, CD209, ZNF16, OPRM1, RP1-274L7.4, BAZ2B, RTP2, FAM110B, UGT2A1, ARID4A, CCDC148, FYTTD1, CH17-472G23.2, AL645728.1,
IKZF3, ZMYND8, ATP10B, FAM76A, ZNF154, LRRC74B, VNN3P, RPS17P13, ZNF286A, RP11-71B7.1, HLA-L, UBE2W, CSNK1A1, C9orf72, CFAP107, CASP2, TECRL, POU5F2, KYNU, EFCAB6, HERC2P8, KLRK1, NUGGC, PGAP1, WASHC4
